Transcription factor: Wdr11 (WD repeat domain 11)
Species: Mus musculus
Database: TransmiR v3, ChIP-seq

Level 1: binding at a predicted promoter (2):
mmu-mir-101c, mmu-mir-709

Level 2: binding at a promoter supported by high-throughput data (3):
mmu-mir-6905 mmu-mir-6984 mmu-mir-697
